Gene list: peptidoglycan
Species: Homo sapiens
Database: Harmonizome dataset GeneRIF Biological Term Annotations
Description: A glycosaminoglycan formed by alternating residues of D-glucosamine and either muramic acid {2-amino-3-O-[(S)-1-carboxyethyl]-2-deoxy-D-glucose} or L-talosaminuronic acid (2-amino-2-deoxy-L-taluronic acid), which are usually N-acetylated or N-glycoloylated. The carboxyl group of the muramic acid is commonly substituted by a peptide containing residues of both L- and D-amino acids, whereas that of L-talosaminuronic acid is substituted by a peptide consisting of L-amino acids only. (Chemical Entities of Biological Interest Ontology, CHEBI_8005)
Set type: biological term
Association: gene-biological term associations from literature-supported statements describing functions of genes
Measurement: association by literature curation

Genes (31):
GCK, CD274, ITGA5, CD14, HEXB, PGLYRP4, TLR6, IFNG, NOD1, MMP9, IL13, REG3A, TLR2, MTOR, MBL2, PPARG, NFKB1, PTK2, PGLYRP1, VEGFA, TAP1, TLR9, MAPK14, NLRC4, MAPK8,
NOD2, PGLYRP3, PGLYRP2, APCS, THBS1, RIPK2
